Compounds and their targets, Probes & Drugs
Organism: Homo sapiens
Each line gives the genes, then the name.

P2RX4 (cellular pActivity 6.87); P2RX7 (cellular pActivity 6.22); P2RX1 (cellular pActivity 7.12) -> SARS-CoV-2-IN-14
P2RX4 (cellular pActivity 7.82) -> P2X4 antagonist-1
P2RX7 (allosteric modulator) -> POLYMYXIN B
P2RX7 (allosteric modulator) -> GW791343
P2RX7 (allosteric modulator, antagonist; biochemical pActivity 8.85; cellular pActivity 6.02) -> AZ10606120
P2RX7 (allosteric modulator; biochemical pActivity 7.51; cellular pActivity 7.7) -> AZ 11645373
P2RX7 (antagonist; biochemical pActivity 5.05; cellular pActivity 4.96) -> ITH15004
P2RX7 (antagonist; biochemical pActivity 6.1); ABCB11 (biochemical pActivity 4.22) -> AZ11657312 (salt free)
P2RX7 (antagonist; biochemical pActivity 6.32; cellular pActivity 6.32) -> GSK1370319A
P2RX7 (antagonist; biochemical pActivity 6.64; cellular pActivity 6.64) -> compound 16i [PMID: 31525963]
P2RX7 (antagonist; biochemical pActivity 6.9; cellular pActivity 6.71); TRPA1 (biochemical pActivity 7.17; cellular pActivity 7.29); SIGMAR1 (biochemical pActivity 6.3) -> A 438079
P2RX7 (antagonist; biochemical pActivity 7.4; cellular pActivity 7.04) -> A 740003
P2RX7 (antagonist; biochemical pActivity 7.7; cellular pActivity 7.7) -> A 839977
P2RX7 (antagonist; biochemical pActivity 8.0) -> Brilliant Blue G
P2RX7 (antagonist; biochemical pActivity 8.02; cellular pActivity 7.5) -> A-804598
P2RX7 (antagonist; biochemical pActivity 8.0; cellular pActivity 9.64; drug target) -> AZD-9056
P2RX7 (antagonist; biochemical pActivity 8.4; cellular pActivity 8.89; drug target) -> CE-224535
P2RX7 (binding agent, negative allosteric modulator, allosteric modulator, antagonist; biochemical pActivity 8.5; cellular pActivity 7.7; drug target) -> GSK1482160
P2RX7 (biochemical pActivity 11.0) -> P2X7-IN-2 (TFA)
P2RX7 (biochemical pActivity 5.35; cellular pActivity 8.1) -> PD242796
P2RX7 (biochemical pActivity 6.1) -> PD217074
P2RX7 (biochemical pActivity 6.3) -> PD218203
P2RX7 (biochemical pActivity 6.3; cellular pActivity 6.3) -> PD217674
P2RX7 (biochemical pActivity 6.3; cellular pActivity 6.3) -> PD241348
P2RX7 (biochemical pActivity 6.4) -> PD218188
P2RX7 (biochemical pActivity 6.6) -> PD216986
P2RX7 (biochemical pActivity 6.75) -> PD128393
P2RX7 (biochemical pActivity 6.8) -> P2X7 receptor antagonist-2
P2RX7 (biochemical pActivity 6.8); ALDH1A1 (biochemical pActivity 4.85) -> KN-62
P2RX7 (biochemical pActivity 6.88; cellular pActivity 6.32) -> PD242961
P2RX7 (biochemical pActivity 6.96; cellular pActivity 6.96) -> PD241516
P2RX7 (biochemical pActivity 7.06; cellular pActivity 6.28) -> PD242325
P2RX7 (biochemical pActivity 7.06; cellular pActivity 7.83) -> PD242959
P2RX7 (biochemical pActivity 7.1) -> PD217419
P2RX7 (biochemical pActivity 7.1) -> N-[(adamantan-1-yl)methyl]benzamide
P2RX7 (biochemical pActivity 7.2) -> Piperazine derivative 6
P2RX7 (biochemical pActivity 7.2) -> PD216777
P2RX7 (biochemical pActivity 7.26; cellular pActivity 7.92) -> Lu AF27139
P2RX7 (biochemical pActivity 7.4) -> Triazole derivative 2
P2RX7 (biochemical pActivity 7.4) -> PD241484
